GO term: regulation of cilium beat frequency
Species: Bos taurus
Database: Gene Ontology annotations
Description: Any process that modulates the frequency of cilium movement, the directed, self-propelled movement of a cilium.
Identifier: GO:0003356
Synonyms: regulation of microtubule-based flagellum beat frequency
Parent terms: is a regulation of cilium movement
Child terms with annotated genes: regulation of cilium beat frequency involved in ciliary motility (7)
Aspect: biological process
Evidence codes: IBA biological aspect of ancestor; IEA electronic annotation; ISS sequence or structural similarity

Genes annotated directly (4):
- CCDC40 (coiled-coil domain 40 molecular ruler complex subunit): involved in, IEA
- CFAP206 (cilia and flagella associated protein 206): involved in, ISS; IBA; IEA
- CFAP43 (cilia and flagella associated protein 43): involved in, IEA
- DNAAF1 (dynein axonemal assembly factor 1): involved in, IEA

Further genes annotated to more specific terms (7):
BBS1, BBS2, BBS4, CATSPER1, CFAP20, GAS2L2, MKKS
